Organism: Xenopus tropicalis
Source: Alliance of Genome Resources disease annotations
Further genes annotated only to more specific terms: 590
Evidence codes: IEA electronic annotation

Associated genes (1):
- MGC75752 (uncharacterized protein MGC75752): implicated via orthology, IEA based on FTL (Hsa)

Disease: basal ganglia disease
A brain disease that is characterized by dysfunctional movement, located in basal ganglia that has material basis in diseased components of the basal ganglia and associated neural circuits.
Identifier: DOID:679
Synonyms: basal ganglia diseases; Basal Ganglia Disorder; basal ganglia disorders; Extrapyramidal Disorder; Extrapyramidal Disorders; Lenticulostriate Disorder
Parent terms: is a brain disease
Child terms with annotated genes: biotin-responsive basal ganglia disease (6); basal ganglia calcification (19); syndromic X-linked intellectual disability 5 (1); Parkinsonism (389); childhood-onset dystonia with optic atrophy and basal ganglia abnormalities (2); Waisman syndrome (1); Woodhouse-Sakati syndrome (1); basal ganglia cerebrovascular disease (1); Gilles de la Tourette syndrome (8); Huntington's disease (134); pantothenate kinase-associated neurodegeneration (7); multiple system atrophy (23); progressive supranuclear palsy (6); Wilson disease (8); Dystonia Musculorum Deformans (6); frontotemporal dementia (61)
